Organism: Homo sapiens
Source: Enrichr library Rare Diseases AutoRIF ARCHS4 Predictions
Set type: genes associated with a disease
Resource: https://amp.pharm.mssm.edu/geneshot/

Genes (200):
ABCA2, ABR, ADAM11, ADGRB2, ADORA1, AGAP2, AK5, ANK2, APBB1, APLP1, AQP4, ARHGAP21, ARHGEF25, ARHGEF4, ARNT2, ASPNAT, ATP1A2, ATP1A3, ATP1B2, ATP2B2, ATP2B3, ATP6V0A1, B3GAT1, BRSK1, BSN,
CA11, CABP1, CADM2, CADM3, CADM4, CALM1, CALM3, CAMK2A, CAMK2B, CAMK2N1, CAMKK2, CARNS1, CCK, CEND1, CHD5, CHN1, CHRM1, CLIP2, CLIP3, CLSTN3, CNP, CNTNAP1, CORO2B, CPLX1, CPLX2,
CPNE6, DAAM2, DIRAS1, DIRAS2, DLG2, DLG4, DLGAP1, DNAJB2, DNAJC6, DNM1, DOCK3, EPB41L1, ERMN, FAIM2, FAM131B, FAM163B, FAM168A, FBXL16, FGF1, FMNL2, GABBR1, GABRA1, GABRD, GAS7, GDI1,
GNAO1, GPRC5B, GRIN1, GRIN2A, HCN2, HPCA, HPCAL4, IDS, IGSF8, JPH3, KCNA2, KCNC1, KCNH3, KCNJ10, KCNJ4, KCNJ9, KCNQ2, KCNS1, KCNT1, KIAA0513, KIF1A, KIF3C, KIF5A, KNDC1, LGI3,
LMTK1, LMTK3, LYNX1, MAG, MAP1A, MAPK8IP1, MAPK8IP2, MAPRE3, MOBP, MOG, MTSS2, MTURN, MYO5A, NAPB, NCDN, NCS1, NDRG2, NDRG4, NFASC, NGEF, NPTX1, NPTXR, NRGN, NRXN2, OLFM1,
OPALIN, PACSIN1, PAQR6, PCDHGC5, PDZD4, PEX5L, PHF24, PHYHIP, PI4KA, PLEKHB1, PLEKHH1, PLP1, PNMA8B, PPFIA4, PPP2R2C, PPP3R1, PRKAR1B, PSD, PTGDS, RAB3A, RAB6B, RAPGEF4, RAPGEF5, RIMS3, RP5-1187M17.10,
RPH3A, RUNDC3A, SCAMP5, SCD5, SEPTIN4, SEPTIN5, SLC12A5, SLC17A7, SLC1A2, SLC22A17, SLC25A23, SLC6A1, SLC6A17, SLC6A7, SLC8A2, SNAP25, SNAP91, SNCB, SNPH, SORT1, SPTAN1, SPTBN4, SRCIN1, STMN3, STX1B,
STXBP1, SULT4A1, SV2A, SV2B, SYN1, SYN2, SYNGR1, SYP, SYT1, SYT11, THRA, TMEM151A, TMEM151B, TMEM235, TMEM59L, TMOD2, TPPP, TTYH2, TUBB4A, UNC13A, UNC5A, VAMP2, VSNL1, YWHAG, YWHAH

Gene set: Precocious epileptic encephalopathy
